MECOM (MDS1 and EVI1 complex locus)
Homo sapiens, ChEA3 tissue library, retina

Content: genes co-expressed with the factor in samples of this tissue

Co-expressed genes (300):
BLK, TRPM8, PLA2G2D, ADGRF2P, MOBP, TMCO5B, LPAL2, MTND5P3, MTND1P15, CNR2, RP11-167N24.3, SRARP, MTCYBP16, CYP4F11, AL356289.1, HTN3, TNIP3, SKINT1L, ADGRF1, AP005901.1, CYP4F8, SULT2A1, ANXA13, BMS1P8, MTND5P35,
AC079248.1, ZNF774, TRGV8, SSX2, CD84, CYP2C9, AL138479.3, SLC19A4P, CYP2B7P, SHE, EPPIN, EGR3, KIR3DX1, ATAD3C, MOSPD2, MTCO1P51, CD3G, TPRXL, RP11-128B16.5, RP11-47I22.4, MUC17, MTND6P14, SPTA1, TNFRSF9, RPS4XP5,
TCAF2, KIR2DL3, ABO, ARHGAP15, MTCO3P13, IL15, ABCA9, PRKCH, BORCS8, RP11-749H20.3, RP11-526A4.1, TTC6, RHOH, HTN1, RP11-638I8.1, CA5A, ATP10B, MTND4P8, USHBP1, TESPA1, OLR1, APELA, AC008072.1, TBC1D8B, EFCAB5,
RP11-9J18.1, GFI1B, RAD51D, IFI44L, SP100, ANKRD26P1, DIPK2B, LMNTD1, SLFN12L, OR7E94P, OR4A14P, BMS1P17, SLC25A45, CTC-281F24.3, MTND4P22, RP11-455G16.1, RP11-402K9.1, MAB21L4, NECTIN4-AS1, B4GALT4, OR2T27, PRDM7, MAB21L3, TAC4, SPATA2P1,
KCNE4, RCSD1, APOL6, SEL1L2, MTND5P32, ST8SIA6, MTCO2P31, ADCY10, WFDC12, SLC11A1, MTCO1P11, CD1A, DPPA4, GLIPR1L2, OLA1P3, OFCC1, SPN, EFCAB12, IQCF3, MTND5P9, NANOG, ELOC, SLC27A5, LRRC74B, PATE4,
PACRGL, HYKK, WHAMMP2, ERVFRD-3, ZNF200, RP11-386I23.1, GABRP, LALBA, RP11-307A17.2, GCNT3, BTNL9, CFAP107, PATE2, POTEC, LDHAL6CP, MCOLN2, COL28A1, PPIAL4G, TLR10, KLHL6, SULT1B1, VWA3B, TMEM45A, FCGR2B, MTND5P13,
TMPRSS11BNL, CSN2, OR51G1, MZB1, IL1RAP, C4orf36, MTND5P27, KIAA2012, ADAMTS4, MTCO3P7, IFIT2, RBMY2FP, SLC18A1, C5AR1, CRYBB2P1, NOS1, SFTPB, GYG2P1, AC004980.9, AC079753.4, NAALADL2, KCNV1, GIMAP5, XCR1, AP002962.1,
RP5-1000K24.2, ASTN2, C4BPB, MIA2, VWA7, AR, C16orf54, FMO5, MTND5P16, HMGB1P17, CHIAP2, CHP2, AC073065.3, MS4A2, IDO2, DNAH8, TPTE2P2, OR4N2, PTPRC, DNAH3, SLC7A7, RP4-569D19.5, KCNJ5, SMR3B, AC008565.1,
CTD-2521M24.4, MS4A10, MTCO3P39, SHC4, ACSM5P1, ACSM2A, LRRC37A9P, LINC00680, ZNF556, MGAM, GRAMD4P3, RPL7L1P10, RP11-44F14.1, SLC2A5, TRIM22, PLA2G7, AKR1B15, HTRA4, CAPSL, CHST12, CPM, EPS15P1, FCRL5, PLEKHM1P1, CLEC2B,
ANKRD20A19P, FGD5, PRND, CTC-250P20.1, SCIN, CLN8, TAT, HHLA1, PGLYRP4, CASP10, MTCYBP7, ANKLE1, LRRC77P, WHAMMP3, APOL3, FCRL2, ATP5PDP1, FBXL18, LILRB4, ACSM2B, ANKRD20A8P, TPM3P9, NPB, AKNAD1, INO80C,
OR4D9, SPATA6L, IGHV3-16, EIF4BP4, SPTLC3, OPRM1, TTC34, CNIH3, MTND1P20, REXO1L1P, MARCKSL1P2, GADL1, HRG, HEMGN, DUX4, MORC4, ATP9B, GBP4, RP11-846F4.6, KMO, SHOX, CD40LG, CPN2, FCRL3, RP11-1003J3.1,
MMRN2, ADRB3, ABCA6, ALPK1, TRPM6, FBXO24, SIGLECL1, C8orf34, ADI1, CYP2B6, RP11-814E24.1, CFAP251, TMEM182, CTD-2311M21.2, RP11-159F24.2, RP11-74M13.4, RPL3L, CCDC169, RP11-342M3.2, CEACAM22P, DYNAP, GPR4, GABRA4, TRABD2A, NR5A2
